Organism: Homo sapiens
Source: Harmonizome dataset TargetScan Predicted Nonconserved microRNA Targets
Set type: microRNA
Association: target gene-microRNA associations predicted using nonconserved miRNA seed sequences
Measurement: association by computational motif search

Genes (462):
TNFRSF9, PIN4, TET1, AUTS2, APOBR, ABCF1, QSOX2, AFAP1, IQCK, SLC28A3, LAMA3, NDUFV3, PABPC3, CLEC4D, HNRNPH3, TRPM8, SIRT1, CLEC9A, RAB20, NHLRC1, DEFB132, C20orf173, NAALAD2, OSBPL10, MSANTD4,
DIO2, ITPRID1, GLP1R, TM7SF2, FILIP1L, CCR6, ARB2A, MTARC2, ARSD, KBTBD12, BABAM1, PIK3C3, L1TD1, FLI1, MRPL35, LYLDT1, JAK3, FUCA2, STK16, PANX3, RUNDC1, AMIGO2, SLC26A4, DCLK1, NRAS,
KCNB1, PRMT2, GPN1, PGM5, EEF1A1, GTF2A2, MTURN, CEP97, PROS1, DYNC1I2, ODF4, PRDX3, CD24, ASXL3, KRT40, TPM1, CDRT15L2, DDX18, ART5, STIMATE, SLC36A3, ZNF217, ANGPTL8, LDHD, URB1,
TSN, FLVCR2, PKD2L1, CRAMP1, PLSCR2, MFSD6L, VEPH1, PRRG4, KCNK1, SYT9, GID8, LUZP1, EID2B, FAM120C, ATP1A2, UNC45B, SLC12A3, GABRG3, TBX1, PDE3A, FAAH, GINS2, WSB1, TAGAP, PAIP2,
CYP2J2, SAE1, EYA2, FUT3, TASL, F13A1, KCNQ3, KANSL2, PADI1, SLC5A7, TDRD1, DTNA, STARD13, HELZ2, MSL3, FLCN, CD2BP2, STX7, CAMK1G, PIK3R6, ZNF446, SRPRA, ALPG, NODAL, COMMD9,
CA5B, CEACAM4, PLN, FBXL22, ALPK1, PPP1R26, WNT3, ANKRD66, SRXN1, SNCA, NRM, EML1, TOP3A, UBE3B, SPN, RPL13A, MTERF1, ERMAP, SLC9A6, ACSS3, ADAM12, USP48, CYB5R5, TNS3, TSR2,
HRAS, OLIG1, CNOT7, ARMCX3, CACFD1, IL15RA, PDZD7, WDHD1, CHN1, NKAPD1, ZNF709, SLC39A14, SPICE1, HYAL3, DDX60L, OGN, CSPG4, RORC, SPAG6, GNPDA1, ADAMTS18, MREG, ELN, FYTTD1, TNPO3,
AGRP, SOX1, TFDP3, AK2, FHOD3, CDH8, UHRF1, FAM135B, LCA5, CHMP5, THSD4, PRDM2, TIMM10B, ZNF831, MAU2, PTPRE, TRAF2, HOXC8, FRMD4A, RBM20, DCHS2, ERP44, DAZL, NFYA, MTFP1,
ZNF528, PFKFB2, EIF2S2, CFLAR, SOWAHD, TFDP1, JOSD1, RSPO3, TNFAIP2, PIAS2, DAZAP2, SAMTOR, C1QTNF5, JAK2, TRIM22, CLSTN2, POLR2G, PDRG1, TXNL4A, NEIL2, MMACHC, SNX21, TOR3A, FADS1, PPP1CB,
TRAPPC11, CAPN10, UHMK1, TOR1AIP1, LRBA, MFRP, RMND5A, PPM1D, HAUS6, HAUS4, DCAF4L1, NKX3-1, PLEKHG2, MYO1C, DUSP3, ZNF484, DAZ1, CD55, SYPL2, SMG7, ZNF365, PHC1, DHRSX, DAZ3, DAZ2,
CALU, DAZ4, CASC3, APOL4, PCSK5, TRAPPC10, ACVR2B, ZBED3, RIPK1, HDAC2, CLIC6, PITX2, ZNF35, NRG4, USP51, MIER3, LTAP1, DACH1, AGBL4, SLC9C2, H1-0, SLC15A4, TMCC3, TBXAS1, ICMT,
NAAA, DTX4, NEDD4, ACSL4, TAFA1, FBXO28, GADD45A, GPN3, WNT7B, TMEM127, ZNF169, NUDCD3, CCDC33, WDR4, PCDH20, VTCN1, PI4KB, ANKRD27, ARVCF, ERVV-1, MOSPD1, C19orf12, COX20, SLC2A6, TFF3,
ZNF770, ING1, A2ML1, MTNR1B, SNRNP25, L3MBTL1, POC1B-GALNT4, FAM133A, DYNLT3, MYPN, ZSCAN30, TSPAN18, NOS3, TGM4, CNTN2, ADAT2, OGFOD2, SPECC1L, PLXNA4, TCF7, ENSA, TGM1, KCTD9, TCF3, RBM39,
PHYHIPL, GALNT4, CHRNE, CDCA8, KITLG, SLAIN1, CACUL1, GRM5, MLLT10, RTL6, CCDC25, ABCC5, SLC47A1, FBXW8, ZNF174, TCIM, SLC25A53, TPR, TBX15, GOLGA7B, LYSMD3, ARID5B, MC2R, IDH3B, HIP1,
HDLBP, ATXN1L, ESCO1, PHOX2B, SUPT7L, ZFYVE1, PBX1, FMNL2, EXOSC5, CCSAP, HMG20A, TMEM167A, IRAK1, NOMO1, SCFD2, SPTY2D1, IFNLR1, PLCB2, ZNF195, ATP7B, F2RL2, FCRL2, LEP, IGF1, ELMOD3,
FBXL20, SOD2, CRKL, PAN3, DNAJC14, SV2B, ZNF780A, PAAF1, TMEM45B, ARSF, CELF1, SAXO2, ADHFE1, ZGPAT, SLC6A6, KCNK16, ARAP2, FGD6, KAZN, CDC20B, DCUN1D2, CRNN, M1AP, CDKL2, SOAT2,
LOC400736, METTL16, CPS1, STEAP4, ANKRD29, MUCL3, PLD5, DDN, KRT15, HOXA3, CBL, TMEM40, GPR61, ZNF445, TPP1, BMS1, NUDT10, NAA25, KCNN4, CDC23, PRAMEF14, APCDD1, GNA14, PYCR2, MXI1,
GSG1, ELOA, TBC1D4, CAST, MFSD8, UHRF2, NUDT16, PRAMEF19, DPEP1, RIC8B, LYVE1, AGO1, RNF43, HAUS3, LRRC58, ZC3H14, CLDN18, LOC391003, POLR3D, KLK2, TTC38, SAMD13, UBR2, ALPK3, MVB12B,
SLC2A4RG, ZBED11, SEC14L5, KCNS2, CHTF8, PRAMEF1, CHM, TENT5A, CTSC, KLF17, LRRC32, IL2RA

Gene set: hsa-miR-502-5p
Link: http://www.targetscan.org/cgi-bin/targetscan/vert_70/targetscan.cgi?mirg=hsa-miR-502-5p
